COLO680N
Homo sapiens, Harmonizome dataset CCLE Cell Line Gene Expression Profiles

disease: carcinoma, squamous cell (Cell Line Ontology, CLO_0002573)

Set type: cell line
Association: gene-cell line associations by differential expression of gene across cell lines
Measurement: gene expression by microarray

High expression (290):
SLC52A1, EXD3, SLCO6A1, ZNF354A, DICER1-AS1, COG1, ALPP, PANX1, TUG1, ARAP1, GOLGA5, ZNF204P, HCG26, NPIPB15, CIRSR, YIF1A, ARHGEF17, OLR1, LINC02210, KHDC1L, PRORSD1P, AMOTL1, SNHG10, NBR1, SYTL3,
DORIP1, SLC30A5, RFPL3S, RYR1, LOC100507311, RBM4, TMED10, POLR1HASP, PRCP, KLHL28, TUBG2, CBX3P2, CLK4, ABCD4, TRIM17, UGCG, CCS, TOX4, LOC100507283, HLA-F, EIF1AD, HLA-J, CREBZF, ZMYND12, FLJ21369,
RELA, DLG1, RETREG3, OGDH, VMP1, LOC100131347, CILP2, RUSF1, TMEM52B, CTSF, ANGEL1, BKGD, SCYL1, LOC100507599, JADE2, ZNF875, ZNF514, THNSL2, MISO1, PJVK, YIPF6, MON2, PCNX3, STK3, MYCBPAP,
COX19, LTBP3, C1QTNF6, PAPLN, PLD3, UBXN7, HLA-A, FAM181B, GPATCH2L, DICER1, CAHM, JRKL, ANKRD49, CLNS1A, SRP54, KDM2A, CHD8, CDH3, TTC14, HOTAIRM1, KRTAP4-1, ALPG, CEP57, ZNF385C, COL28A1,
SIPA1, TMEM61, STX8, ECH1, C19orf81, NEURL1, UGGT1, DIAPH2, RHOBTB3, GRAMD1C, TMEM135, CYB5D2, LOC100272217, SNW1, RSPH3, EXD2, SCPEP1, PIK3C2A, ADAMTSL4, TGFB2, KDM4D, PRSS22, LEMD2, ATG2A, TRIP11,
SLC33A1, ENGASE, C1orf52, ZDHHC4, SLC16A1, SRP68, CAPN1, SUGT1P3, IRX2, SGPP1, DHX36, CASP5, AOC2, LOC100505710, ACER3, INTS4, ERP27, TMEM42, LAMA5, SNHG28, MIS12, PROM2, ALS2CL, PAAF1, HCP5,
NBR2, ZNF133, ZNF12, MIR205, UCA1, FKBP14, TINAGL1, PHF1, TMEM68, NEK9, WIPF2, MEN1, USP35, DDX18, ZNRD2, CALHM3, LOC100131564, KIAA0319L, MMP12, LRP11, SART1, ZNF585A, ZSCAN4, LOC100631378, LOC100506476,
TRPV6, TTYH1, ZNF114, NUMA1, P2RY6, ARL14, NMD3, PKD1L2, HLA-B, SLC1A6, PSEN1, SLC1A3, OBSCN, TMC6, TM9SF4, TBCE, SMAD3, GOLT1B, PGS1, LOC100128288, SENP5, ZBED8, NABP1, ZNF483, THSD4,
SUSD2, LRCH3, IRX4, NFKBIA, ITCH, SEC24A, FAM120B, MED29, NCOA7, SSH3, NXN, METTL25B, IGF2BP2, SUSD1, SYNE4, HLA-E, ZNF599, CAPN12, BSDC1, ATF7IP2, NF1, TMEM260, ACSS2, C6orf132, CANT1,
TMEM41B, HLA-C, DUOX2, USP43, SPECC1, RBM39, FLJ38717, CCNL1, NEBL, B3GNT1, COL8A2, ZNF341, ERVFRD-1, COPB1, PRSS16, CCDC82, FOLR1, SPTY2D1, MARCO, ABCA5, ZFC3H1, MMRN2, MARK3, PDZD2, ZNF839,
MUC20, GOLGA3, LOC728613, HCG4, ID1, DYRK4, PIGO, ZFPL1, CLUHP3, HEATR6, SALL4, L1TD1, CLIP1, PCED1A, MRPL49, MYO16, LCN12, VENTX, KLRF1, SERPINA5, SPCS2, XPR1, ICAM1, SHOC1, LRP5,
PADI3, DIP2B, SKIC2, BTN3A3, SERPINA3, AOC3, ZDHHC24, ST6GALNAC2, CWC15, MAP2K4, DCAKD, ATP2A2, SF3B2, RHCE, DHCR7

Low expression (574):
SKP1 POLI LINC02716 MCF2 SLA2 PCNT ASPN WFDC13 DYRK1A ACY3 FAM76A PAGR1 CST2 NDUFS1 SPINK4 PPP4R2 NARS1 PPIP5K2 HINT1 TNFSF8 RAPGEF6 HSPB7 DAB1 FMO2 HS3ST4
TRPM5 U2AF1 TXNL1 ATG12 SHANK2-AS3 SAP30 MAFG LSM1 NLGN4Y PPP2CA CSKMT PWP2 CNPPD1 PHAX VWA5B2 PSMG1 LY86-AS1 CYC1 KNCN MDH2 ADAMTSL1 EGFLAM-AS2 MRO KCNA3 SERPINC1
LINC00327 RAP1GDS1 TTC16 ABCG4 MEIOB RPS23 BTBD17 UQCRQ KCNRG CCDC159 SHQ1 WSCD2 ELOB RBBP8 DEFB121 DOK6 COX6A2 GATD3 WDR4 SYP MYF5 MAGEC3 EXOSC4 TSKS IGSF5
FNIP1 NUP210L AQP2 HSPA4 POLR1A LOC339685 EXOC4 YWHAG PKNOX1 TXNL4A SPTBN4 MPO SLC25A38 BAX DEFA4 NPPA PLPPR4 GJA8 PGGT1B WDR12 SMAD2 DLGAP1 DRC3 CRYBB2P1 WDR36
CNOT9 DHX9 SYT4 SMIM12 CPNE4 C3orf38 FLJ37035 GRM8 PLEKHN1 GFUS VDAC3 VPS26C CGGBP1 DMXL1 SCRG1 STIM2 LOC151174 KCNA6 LINC00588 ATP5F1A SPACA1 CCL23 PAK5 C20orf181 RABL3
GINS4 ERG DIPK2A SH2D1A INSL6 PSMA7 NPAS3 VSX1 RBMXL2 TPGS2 NRXN1 GRWD1 NKAIN1 PRRC1 CHMP6 OR6W1P JAM3 MICOS10 HJV RRP1B TAS2R7 NDUFA11 PDPK1 ABCG5 SLC26A1
PSD WIF1 BCL6B BCL2 COMMD5 LOC100505474 PEG3-AS1 GRIK4 BOC TRAPPC2L ZNF271P MAGEA4 SEZ6 RHD ATOH1 TRAPPC10 HSD17B10 RFX4 CRH SORCS3 CNPY4 APC INMT AP1S2 PAH
UBXN8 CD8B FABP2 ABCF2 PTCHD1 RPL27A SLC6A15 PCYT1B SP140 PKHD1 LRTM1 RNF25 PLVAP WT1-AS PPIL3 SLC20A1 SH3BGR GET3 CER1 NOVA1 RFX7 LOC100507654 LMOD3 MYL10 MRPL12
ZNF654 RIPPLY1 ING3 CSF3 BMP8A LOC100506274 KAT6B DCD LOC286178 SPATA19 CD93 SIGLEC5 LILRA4 AQP10 ZNF100 NMUR1 TRAV24 NDUFB3 GIN1 SPATA12 CBLIF FBXL7 TMX4 KATNAL2 PIN1P1
UFSP1 SETMAR PNOC LYRM1 IMP3 IGFL2 ADAT3 BARHL1 GFRA4 SEC11C H1-4 TUFM TAF7L TFAP2D CEMP1 CLEC3A FZD8 POP7 ACAA1 FCRL1 SOX3 COMMD10 SRP19 PDE11A GDF3
LEAP2 CACNA1S ZNF90 TBX5 LILRA3 LOC339666 ATMIN PCDHAC1 GET1 POPDC2 ZNF763 DUS3L ADH6 TRIR WIZ ESCO2 CENPO STMP1 STAG1 WDFY4 ANKRD13B SAA3P EDDM3B FOXP3 PPP1R8
UBE2NL CLPS ZNF503 ZNF80 TTL CXXC1 IPO4 SCN1A GASK1A CROCC FLNB-AS1 SCTR CACYBP SLC18A2 ANGPT2 MRPL23 NDUFAF8 LOC100506489 MYH4 VRK3 CRTAC1 TAC1 AFF4 C3orf85 CYP19A1
CWH43 NDUFB2 HSD17B4 GTF2A2 GGN ALB SMC3 SLC27A4 ISOC1 OR3A1 CD79A EXOG ASMT MAB21L2 TUBA4B UBE2K COA7 ZCCHC10 SNRNP25 ZNF365 HMHB1 NME8 ACSBG2 PRB1 GDF10
CCDC112 H4C2 NHERF2 ZPLD1 MAGEA8 PUF60 ST8SIA3 METTL25 ARSF FAM181A ZC3H12B ITGB7 COQ7 TAF15 ZNF576 GTF2I KCNT2 LOC285740 PKD1L1 PFKL ODF4 RELCH MARS2 STRA13 FAM135B
AP3D1 IL5RA GKN2 ADO LOC285692 UGT3A1 DEFA6 ATP5MF CHRM2 DIP2A GNL3L OR14J1 C8orf33 ZNF503-AS2 FEM1C GLRX2 CHRNB2 ZNF3 CALCR LOC100507560 IGSF9B ADCY5 ZBTB45 UBE2G2 CAMK2A
SLC22A7 PLA1A RRP1 COPS9 PENK FOXH1 SLC5A8 GNAT2 PRLR LOC644135 CALHM5 GLYATL1 TRAV12-2 TMUB1 MBLAC1 LINC00305 ZNF250 ISM1 SPRN ZWINT NOP56 LOC728084 DDX39A POLR1G ST8SIA2
KCNK10 EPS15L1 INO80E RAB39A TAL2 IL12B FUT9 ANO5 CARD18 LOC100288123 AVIL PIAS2 CHD5 MRPL1 ASXL3 TEX261 WFIKKN2 C19orf44 THOP1 HNRNPDL C4orf46 C18orf54 PMP2 CISD1 RUNDC3B
RPS27A GATAD2A TFDP3 UMPS SYNPO2 LOC100507564 PLRG1 IL16 NOP16 ZACN LINC00163 SPATA4 SVIP RBBP7 NCR1 TRAV8-6 SIRPD GTF3C2 FAM217A ARPP21 SETD4 KRTAP2-2 SNX2 LOC727924 GHRHR
MACIR TIGD5 MAPKBP1 ASH2L NUP62 LINC00161 KBTBD8 CHAC2 SPHK2 TATDN2 PYCR3 LINC03122 FGL2 PRPF31 ARHGDIA TMEM132E SSNA1 PVRIG PI4K2B LAIR2 ZNF214 DAZAP1 MYBPH BABAM1 ATXN8OS
LINC00473 SLC39A6 NOS1 RPUSD1 RETREG2 GSTM5 TACR2 CTNND2 SRRT TIMM13 KRTAP8-1 TMEM132D MYL4 KIAA1614 KIF9 CHMP7 ZNF598 OR2J2 PRMT2 GBA3 SCP2D1 CHAF1B VIL1 PRDM14 OXT
RGS22 ALYREF ENY2 REG1CP ACTL9 LOC100507468 SMCO1 CSNK1G3 LOC100506459 RBMY2FP RYBP OVOL3 CPB1 DLEC1 PLA2G2A TMOD4 CHCHD1 C17orf78 UTP20 C10orf90 GLRA3 KALRN SLC25A47 SPMIP10 LOC100506470
SLC25A46 OR2B2 ATAD3A TMEM145 ESM1 NCAM1 FSHR SPATA42 PAK3 KRTAP17-1 ERICH1 GPAT4 PTPRC OOSP2 CHEK1 AGTPBP1 OMP TRDC ZNF34 KIAA0087 ANKRD11 PCDHB11 ZBTB40 TREX1 R3HCC1
SUV39H1 TSPO2 PDSS1 SLC12A2 GFRA1 ZNF524 PGR ADAMTS5 ATP1A4 FER CYP2B6 LOC255654 ZFHX2 COX8C GFRA2 CCDC148 HOATZ ADAMTS6 LOC100506790 AFF3 TOP1 OR5L2 DBH RPP30
